Organism: Homo sapiens
Source: Enrichr library Virus-Host PPI P-HIPSTer 2020
Set type: human proteins that interact, or are predicted to interact, with a virus or viral protein
Resource: http://phipster.org/

Genes (26):
APP, BAG3, CDK2, CHERP, CTNNB1, EP300, ESR1, FN1, GRB2, H2AC11, H2AC4, H4C1, HLA-C, NPM1, PRPF40A, SFN, STAT1, TCERG1, UBC, UBD, YWHAB, YWHAE, YWHAG, YWHAH, YWHAQ,
YWHAZ

Gene set: Human adenovirus 46 DBP
